Organism: Rattus norvegicus
Source: Rat Genome Database, Mammalian Phenotype annotations

Genes whose perturbation gives this phenotype (4):
- Apc (APC regulator of WNT signaling pathway): PMID:17360473
- Dpp4 (dipeptidylpeptidase 4): PMID:19327106
- Lpin1 (lipin 1): PMID:21715287
- Wfs1 (wolframin ER transmembrane glycoprotein): PMID:28860598

Phenotype: weight loss
progressive reduction of body weight below normal average for age
Identifier: MP:0001263
Parent terms: is a decreased body weight
